# familial retinoblastoma

Organism: Rattus norvegicus
Source: Rat Genome Database disease ontology annotations
Evidence codes: ISO sequence orthology

Genes annotated directly (1):
- Rb1 (RB transcriptional corepressor 1): ISO from ClinVar PMID:10486322; ISO PMID:17096365

Identifier: DOID:4648
Synonyms: familial retinoblastomas; hereditary retinoblastoma; hereditary retinoblastomas
Parent terms: is a retinoblastoma
